Organism: Mus musculus
Source: MSigDB 2026.2.Mm, Mammalian Phenotype Ontology

Members (46):
Adrb2, Bmpr1b, Optn, Rho, Hsp90aa1, Xrcc5, Cox14, Atp1b2, Gpr75, Cerkl, Slc4a3, Stk38, Prph2, Nr2e3, Asrgl1, Fzd5, Kcnv2, Tulp1, Fos, Mertk, Syne2, C3ar1, Neurod1, Pou4f2, Ercc1,
Atoh7, Fam161a, Bhlhe23, Foxn4, Sdccag8, Cngb3, Tub, Lamb2, Stk38l, Ins2, Tmem138, Sema4a, Pdgfrb, Map3k1, Msi1, Cacna1f, Uchl3, Hcar1, Fasl, Epg5, Kidins220

Gene set: MP_INCREASED_RETINA_APOPTOSIS
increase in the number of cells in the retina undergoing programmed cell death
Exact source: MP:0030005
